Organism: Homo sapiens
Source: ChEA3 tissue library, prostate
Content: genes co-expressed with the factor in samples of this tissue

Co-expressed genes (300):
DYNLL2, MAZ, ARF3, TAOK2, PEBP1, MLLT1, PITPNA, TSPYL4, CNDP2, UBFD1, TBCD, HOXC6, WDR88, ABCA3, PSKH1, SYNE4, JPT2, ECH1, MLF2, PTPA, IVD, CBX6, TSPYL1, FECH, SF3A1,
HNRNPL, FAM234A, REPIN1, HOXB13, TNPO2, NALF2, PEX5, PAK4, USP22, USP5, CPT1A, PIK3R2, PTK2B, AKAP1, CCAR2, PRPF19, OGDH, MAPK8IP1, ADGRL1, CYB561, EARS2, EIF2AK1, HNRNPA1P16, POLDIP3, ACLY,
UBB, GPRASP2, FAN1, MAGEA3, SEPTIN3, RP11-496I2.5, DIRAS1, ZBTB42, RAB5C, PIP4K2B, AIFM1, MAGEA6, DENND1C, FOLH1, RUSF1, AP1M2, ACO2, PFKM, RTL6, TAF15, CBS, GBF1, GSE1, GRINA, PRKD1,
SREBF2, CKB, IQCE, TUT1, RBM15B, TBC1D9B, LPCAT3, YWHAE, SEC23B, PRDX2, PACSIN2, MAGEA2, COPG1, MID1IP1, TNFSF13, HNRNPUL2-BSCL2, OSBP, ELMO3, GRK1, SEC61A1, RP11-555K2.2, KIF1A, EXOC3L1, ABCA2, LDHD,
CDH1, SNRPN, DYRK1B, HSD17B1P1, ATP6AP1, CDIP1, ST3GAL1, CS, DECR2, PLPPR2, SNN, HNRNPK, WDR82, POLR3H, PRRC2A, PODXL2, DGKQ, MOAP1, PANX3, TTLL12, RAB40C, UBQLN2, RMDN3, U2AF2, MAGEA2B,
PTPN6, HOXC12, ST13, NIPSNAP1, ALDH6A1, RAB26, CYP2C18, ALOX15, HID1, PACSIN1, CMTM4, OR8A1, CALM3, SARAF, PAN2, SCAMP4, EEF1A2, ORMDL3, TAB1, HTR2C, UQCRC2, MAGEE1, DNAL4, ULK3, SNRNP200,
NLRX1, ATP6V0E2, ATXN7L3B, EDA, ZBTB45, SMARCD2, UBN1, VPS26B, CSAG3, MPP2, FMC1-LUC7L2, STIM1, ECHS1, PAGR1, ASPHD1, NECAP1, CASKIN1, PRR15L, ZG16B, SUPT5H, TMEM63C, SAGE1, CDK20, AP1B1, EIF4G1,
SREBF1, GATA2, NMRAL1, ZIC2, PDIA3, IPO8, ALDH9A1, ZNF213, FRG1GP, BP-2171C21.6, CRYL1, RAB5B, PCCB, RPS2, RNPS1, MCCC1, ZNF821, RP11-266L9.4, SOCS7, TRAF4, HDHD2, RAB3A, CSAG1, PLPP6, USP19,
SEPHS2, CHERP, MKNK2, IZUMO4, LARS2, STEAP1, TBX3, LARP1, ZNF664, ABCD1, PLEKHB1, ATN1, CAT, YWHAG, KMT5A, ARF1, GDI1, COQ9, CAMKK1, RHOT2, MRPS27, POLD2, GTF2H2B, KDM6A, FANCF,
ECHDC3, MAGEA12, EID1, SPATA20, MB, DLG3, AOC2, NXPH4, CDC42BPG, SOX8, ETFA, SNX18P23, CHAMP1, COPZ1, FAM168B, MIMS2, USP54, RAD23B, MED29, PEX19, CAPRIN1, C16orf96, GSR, SORD, ABCF3,
RP11-40A7.2, TSLIG3B, UNC45A, CELF1, TMBIM6, THNSL1, PRPF8, WSB2, NHERF1, SUFU, ENTREP2, GHITM, CD276, TLE3, NUDT16L1, CLUH, CYP2C19, DUX4L37, RPL7A, CBX8, SMPD1, CDRT15P10, RASSF3, C20orf96, SLC6A8,
TP53TG3, BRD3, DCAF11, FBXL17, APLP1, PPFIA3, BEX3, ARVCF, CREBL2, DUX4L35, ROGDI, MMP15, WASF3, RPL23, MAST3, DPP7, UBA1, TP53TG3F, COG4, MAGEF1, PCYOX1L, SUCLG2, BCAT2, NCOA5, GMIP

Transcription factor: GLYR1 (glyoxylate reductase 1 homolog)
